Organism: Homo sapiens
Source: Harmonizome dataset Pathway Commons Protein-Protein Interactions
Set type: interacting protein
Association: protein-protein associations from low-throughput or high-throughput protein-protein interaction data
Measurement: association by data aggregation

Genes (240):
ACSL3, ACTB, ACTC1, AHSA1, AIFM1, AKAP8, ANXA2, ATAD3A, ATP1A1, ATP2A2, ATP2A3, ATP5F1C, ATXN2L, B3GNT9, BCLAF1, BCR, CANX, CAPRIN1, CDC37, CFTR, CLTC, COPB1, COXFA4, CSE1L, DDX17,
DDX18, DDX21, DDX27, DDX3X, DDX3Y, DDX5, DDX54, DHCR7, DHX15, DHX9, DKC1, DNAJA1, DNAJA2, DNAJB2, DNAJB6, DNAJB8, DNAJC10, EGFR, ELOB, ELOC, EMD, EPPK1, ERBB2, ERRFI1, ESR1,
EWSR1, EXOSC10, FLNA, FTSJ3, FUS, GAPDH, GNB1, GNB2, GNB3, GNB4, GNL3, GRB2, GSN, GTPBP4, H2AX, HACD3, HCLS1, HDAC1, HDAC2, HNRNPA1, HNRNPA1L2, HNRNPA3, HNRNPF, HNRNPH2, HNRNPK,
HNRNPM, HNRNPR, HSP90AA1, HSP90AB1, HSPA1B, HSPA1L, HSPA2, HSPA5, HSPA7, HSPA8, HSPA9, HSPD1, ILF2, JUP, KDELR2, KHDRBS1, LGALS3, LGALS7B, LMNA, LMO7, LRPPRC, MAPKAPK2, MGST1, MIDEAS, MKI67,
MYBBP1A, MYH9, MYL6, MYL6B, MYO1B, MYO1C, NAT10, NCCRP1, NHERF1, NHERF2, NOP56, NPM1, NUCLEOLIN, NUMA1, PABPC1, PARP1, PCMT1, PDCD6, PELP1, PGAM5, PHB1, PHB2, PKDREJ, PKP2, PLEC,
POF1B, PPP2CA, PPP2CB, PPP2R1A, PRKDC, PSME2, RACK1, RBM14, RBM39, RBMX, RCN2, RDX, RNF2, RPL10, RPL12, RPL13, RPL13A, RPL14, RPL15, RPL17, RPL18, RPL18A, RPL19, RPL21, RPL22,
RPL24, RPL27A, RPL28, RPL29, RPL3, RPL36A, RPL36AL, RPL37A, RPL4, RPL6, RPL7, RPL7A, RPL8, RPLP0, RPN1, RPN2, RPS14, RPS16, RPS18, RPS2, RPS23, RPS26, RPS3A, RPS4X, RPS6,
RPS8, RPS9, RRP12, RRP1B, RSL1D1, RYR2, S100A14, S100A16, S100A7, S100A8, SEC61A1, SEC61B, SERPINB4, SF3B1, SFN, SGPL1, SLC25A1, SLC25A3, SLC25A5, SLC39A7, SLC3A2, SLIRP, SNHG32, SNX4, SPRR2A,
SPRR2B, SPRR2E, SPTBN4, SQOR, SRRM1, SRSF1, SRSF2, SRSF3, SRSF5, SRSF7, SSR1, SYNCRIP, TECR, TF, TFG, TFRC, THRAP3, TIMM21, TIMM50, TMEM33, TNFAIP2, TOP1, TOP2A, TOP2B, TPM3,
TRIP12, TUFM, U2AF2, U2SURP, UBASH3B, UBB, UBC, UBTF, VAPA, VAPB, VPS13D, WDR18, XPO1, YWHAQ, ZNF512B

Gene list: THEM6
thioesterase superfamily member 6.  (NCBI Entrez Gene Database, 51337)
Link: http://www.ncbi.nlm.nih.gov/gene/51337
